Gene set: map3k7
Species: Homo sapiens
Database: Harmonizome dataset GeneRIF Biological Term Annotations
Description: mitogen-activated protein kinase kinase kinase 7. The protein encoded by this gene is a member of the serine/threonine protein kinase family. This kinase mediates the signaling transduction induced by TGF beta and morphogenetic protein (BMP), and controls a variety of cell functions including transcription regulation and apoptosis. In response to IL-1, this protein forms a kinase complex including TRAF6, MAP3K7P1/TAB1 and MAP3K7P2/TAB2; this complex is required for the activation of nuclear factor kappa B. This kinase can also activate MAPK8/JNK, MAP2K4/MKK4, and thus plays a role in the cell response to environmental stresses. Four alternatively spliced transcript variants encoding distinct isoforms have been reported. [provided by RefSeq, Jul 2008] (NCBI Entrez Gene Database, 6885)
Set type: biological term
Association: gene-biological term associations from literature-supported statements describing functions of genes
Measurement: association by literature curation

Genes (5):
GSTZ1, MAP3K7, RPS6KB1, TLR2, TLR4
